Organism: Danio rerio
Source: Gene Ontology annotations
Aspect: biological process
Evidence codes: IBA biological aspect of ancestor; IMP mutant phenotype

Genes annotated directly (1):
- nf1b (neurofibromin 1b): acts upstream of or within, IMP PMID:20858602

Genes annotated directly: involved in, IBA (7):
dusp7, ptpn1, ptpn2a, spred2a, spred2b, spred3, spry4

GO term: negative regulation of ERK1 and ERK2 cascade
Any process that stops, prevents, or reduces the frequency, rate or extent of signal transduction mediated by the ERK1 and ERK2 cascade.
Identifier: GO:0070373
Synonyms: down regulation of ERK1 and ERK2 cascade; down-regulation of ERK1 and ERK2 cascade; downregulation of ERK1 and ERK2 cascade; negative regulation of ERK1 and ERK2 signaling pathway; negative regulation of ERK1 and ERK2 signalling pathway; negative regulation of ERK1/2 cascade
Parent terms: is a negative regulation of MAPK cascade; is a regulation of ERK1 and ERK2 cascade
Regulates: negatively regulates ERK1 and ERK2 cascade
